abnormal epididymal fat pad morphology
Mus musculus (genes given as human orthologs), Harmonizome dataset MPO Gene-Phenotype Associations

any structural anomaly of the encapsulated adipose tissue associated with the epididymis (Mammalian Phenotype Ontology, MP_0006319)

Link: http://www.informatics.jax.org/searches/Phat.cgi?id=MP:0006319
Set type: phenotype
Association: gene-phenotype associations from phenotyping studies of knockout mice
Measurement: association by various assays depending on phenotype

Genes (81):
ACE, ACOT13, ACTB, ADRB2, AGT, AGTR2, ANGPTL3, APOE, BBS12, BCAT2, BRD2, BRS3, BSCL2, CBL, CCL13, CEBPD, CRBN, CSPG4, DNM3OS, DOK1, DUSP1, ESR1, ESRRA, FABP2, FFAR3,
GHR, GNAS, GPD2, HDC, HIF1AN, HSD11B1, HTR2C, KDM3A, KLF3, KMT2B, LEP, LEPR, LGALS12, LGR4, LIPA, LPIN1, MAPK8, MLXIPL, MSTN, NCOA3, NCOR2, NPY1R, NPY6RP, NR1H4, NR2C2,
OSMR, PCK1, PHF2, PLA2G1B, PLIN1, PLIN2, PPARG, PRKAB1, PSIP1, PTPN1, PTTG1, RAPGEF3, RCAN2, SERPINA12, SERPINE1, SERTAD2, SGMS2, SIRT7, SLC27A5, SLC5A10, SRA1, TBC1D4, THRA, TLR4, TLR5,
TNKS, TRIB1, UCP3, UNC5C, VGF, VLDLR
